# AUGAUCA

Organism: Arabidopsis thaliana
Source: miEAA, miRBase Seed family mature

microRNAs (1):
ath-miR5633
